# platelet dense granule membrane (GO:0031088)

Organism: Mus musculus
Source: miEAA, GO Annotations indirect mature

microRNAs (3):
- mmu-miR-145a-5p
- mmu-miR-15a-5p
- mmu-miR-448-5p
